# increased protein localization to mitotic spindle

Organism: Schizosaccharomyces pombe
Source: PomBase single-locus phenotype annotations

A cell phenotype observed in the vegetative growth phase of the life cycle in which the localization of a protein to the mitotic spindle is increased.

Genes whose perturbation gives this phenotype (3):
- dis1 (TOG/XMAP215 microtubule plus end tracking polymerase Dis1): dis1+ (wild_type, Overexpression, microscopy) PMID:34080538
- cdc2 (cyclin-dependent protein kinase Cdk1/Cdc2): cdc2-as (amino_acid_mutation, Not assayed or wild type, microscopy) PMID:18303049
- mes1 (protein Mes1): mes1+ (wild_type, Overexpression, microscopy) PMID:15791259

Identifier: FYPO:0004635
Synonyms: increased protein localisation to mitotic spindle; increased protein localization to spindle during mitosis; increased protein localization to spindle during vegetative growth
Parent terms: is a abnormal protein localization to mitotic spindle
